Relations of Homo sapiens ANKS1A in MSigDB transcription factor motif sets, through Pathway Commons

ANKS1A has its expression controlled by AHR; AR; ATF3; ATF4; E4F1; EGR1; EGR2; EGR3; ELK1; FOXO4; GABPA; GABPB2; HSF1; MAX; MYC; PAX2; PAX3; PAX4; SP1; STAT1; TCF3; ZBTB14.